PD129493
Homo sapiens, Probes & Drugs

Targets (14):
- HTR2B (5-hydroxytryptamine receptor 2B): biochemical pActivity 7.16
- HTR3D (5-hydroxytryptamine receptor 3D): cellular pActivity 7.5
- HTR2C (5-hydroxytryptamine receptor 2C): biochemical pActivity 7.16
- HTR3E (5-hydroxytryptamine receptor 3E): cellular pActivity 7.5
- SIGMAR1 (sigma receptor chaperone 1): biochemical pActivity 6.26
- HTR1A (5-hydroxytryptamine receptor 1A): biochemical pActivity 5.54
- HTR1B (5-hydroxytryptamine receptor 1B): biochemical pActivity 6.58
- HTR2A (5-hydroxytryptamine receptor 2A): biochemical pActivity 7.16
- HTR3A (5-hydroxytryptamine receptor 3A): cellular pActivity 7.5
- HTR3C (5-hydroxytryptamine receptor 3C): cellular pActivity 7.5
- HTR5A (5-hydroxytryptamine receptor 5A): biochemical pActivity 5.68
- HTR1F (5-hydroxytryptamine receptor 1F): biochemical pActivity 6.58
- HTR1D (5-hydroxytryptamine receptor 1D): biochemical pActivity 6.58
- HTR3B (5-hydroxytryptamine receptor 3B): cellular pActivity 7.5
